# angiotensin II signaling pathway

Organism: Homo sapiens
Source: Rat Genome Database Pathway Ontology annotations
Evidence codes: ISO sequence orthology; ISS sequence or structural similarity; TAS traceable author statement

Angiotensin II signaling pathways play a critical role in the control of cardiovascular and renal homeostasis. Angiotensin II pathway can also contribute to cardiovascular diseases such as hypertension, atherosclerosis and heart failure.

Genes annotated directly (11):
- ACE (angiotensin I converting enzyme): TAS PMID:15638741
- AGT (angiotensinogen): TAS PMID:16141358
- AGTR1 (angiotensin II receptor type 1): ISO PMID:15590154
- AGTR2 (angiotensin II receptor type 2): ISS PMID:14657020
- CCL2 (C-C motif chemokine ligand 2): ISS PMID:14684844
- CMA1 (chymase 1): TAS PMID:15638741; ISO PMID:15869764
- JAK2 (Janus kinase 2): ISO PMID:16269269
- OLR1 (oxidized low density lipoprotein receptor 1): ISS PMID:12661921
- PDPK1 (3-phosphoinositide dependent protein kinase 1): ISS PMID:14585963
- PLA2G6 (phospholipase A2 group VI): ISO PMID:17613534
- PRKCZ (protein kinase C zeta): ISO PMID:16113073

Further genes annotated to more specific terms (22):
- AGTRAP (angiotensin II receptor associated protein)
- ARAP1 (ArfGAP with RhoGAP domain, ankyrin repeat and PH domain 1)
- ARRB1 (arrestin beta 1)
- ARRB2 (arrestin beta 2)
- CNKSR1 (connector enhancer of kinase suppressor of Ras 1)
- DUSP1 (dual specificity phosphatase 1)
- ERBB3 (erb-b2 receptor tyrosine kinase 3)
- GNA11 (G protein subunit alpha 11)
- GNAI2 (G protein subunit alpha i2)
- GNAI3 (G protein subunit alpha i3)
- GNAQ (G protein subunit alpha q)
- GRK2 (G protein-coupled receptor kinase 2)
- GRK3 (G protein-coupled receptor kinase 3)
- GRK5 (G protein-coupled receptor kinase 5)
- GRK6 (G protein-coupled receptor kinase 6)
- MTUS1 (microtubule associated scaffold protein 1)
- PTPN6 (protein tyrosine phosphatase non-receptor type 6)
- RGS2 (regulator of G protein signaling 2)
- SLC9A6 (solute carrier family 9 member A6)
- TIMP3 (TIMP metallopeptidase inhibitor 3)
- TYK2 (tyrosine kinase 2)
- ZBTB16 (zinc finger and BTB domain containing 16)

Identifier: PW:0000244
Parent terms: is a angiotensin signaling pathway
Child terms with annotated genes: angiotensin II signaling pathway via AT1 receptor (15); angiotensin II signaling pathway via AT2 receptor (12)
